Organism: Xenopus tropicalis
Source: Gene Ontology annotations (part 1 of 2)
Aspect: cellular component
Further genes annotated only to more specific terms: 3128
Evidence codes: IBA biological aspect of ancestor; IEA electronic annotation; ISS sequence or structural similarity

Genes annotated directly (3):
- gna11 (guanine nucleotide binding protein (G protein), alpha 11 (Gq class)): located in, ISS (part of retina; part of pineal body)
- gnaq (guanine nucleotide binding protein (G protein), q polypeptide): located in, ISS (part of retina; part of pineal body)
- gnat1 (guanine nucleotide binding protein (G protein), alpha transducing activity polypeptide 1): located in, ISS (part of pinealocyte; part of pineal body); IEA

Genes annotated directly: located in, IEA (4286):
aadac, aatk, abca1, abca10, abca12, abca2, abca3, abca4, abca5, abca8, abca9, abcb1 (provisional), abcb10, abcb11, abcb11.2, abcb1l.2, abcb5, abcb6, abcb7, abcb8, abcb9, abcc1, abcc10, abcc12, abcc2,
abcc3, abcc4, abcc5, abcc6, abcc8, abcc9, abcd1, abcd2, abcd3, abcd4, abcg1, abcg2, abcg4, abcg5, abcg8, abhd13, abhd3, abo, abo.2, abo.3, abo.4, ace, ace2, acer1, acer2,
acer3, ackr3, ackr4, ackr5, acvr1, acvr1b, acvr1c, acvr2a, acvr2b, acvrl1, adam10, adam12, adam13, adam15, adam17, adam19, adam28, adam28.2, adam28.3, adam9, adcy1, adcy6, adcy7, adcy8, adcy9,
adcyap1r1, adgra1, adgra2, adgra3, adgrb1, adgrb2, adgrb3, adgrd1, adgrd2, adgre1.2, adgre5, adgrf1, adgrf3, adgrf4, adgrf5, adgrg1, adgrg2, adgrg4, adgrg6, adgrl1, adgrl2, adgrl3, adgrl4, adgrv1, adipor1,
adipor2, adora1, adora2a, adora2b, adora3, adora3.2, adora3.3, adra1a, adra1b, adra1d, adra2a, adra2b, adra2c, adrb1, adrb2, adtrp, afg3l1, afg3l2, agk, agpat1, agpat2, agrn, agtr1, agtr2, agtrap,
aig1, ajap1, akap12, akap5, alg10, alg2, alk, alox5ap, amhr2, ancv1r, ank1, ank2, ank3, ankh, ano1, ano10, ano10l, ano2, ano3, ano4, ano5, ano6, ano7, ano8, ano9,
antxr1, antxr2, antxrl, anxa1, ap2a1, ap2a2, ap2m1, ap2s1, ap4m1, apcdd1l, aph1a, aplnr, aplp1, aplp2, apmap, app, appbp2, aqp1, aqp10, aqp11, aqp12a, aqp2, aqp2l, aqp3, aqp4,
aqp5, aqp7, aqp8, aqp9, areg, arfgef1, arfgef2, arfgef3, arfrp1, arhgap15, arhgap17, arhgef1, arhgef11, arhgef12, armh3, arv1, asap1, asap2, asic1, asic2, asic4, asic5, asph, asphd2, astl,
atf6b, atp10a, atp10b, atp10d, atp11a, atp11b, atp11c, atp12al, atp13a1, atp13a2, atp13a3, atp13a4, atp13a5, atp13a5l, atp13a5l.2, atp13a5l.3, atp13al, atp1a2, atp1a3, atp1b1, atp1b2, atp1b3, atp1b4, atp2b1, atp2b2,
atp2b3, atp2b4, atp2c1, atp2c2, atp4a, atp4b, atp5f1a, atp5f1b, atp5mc2, atp5mc3, atp5me, atp6ap1, atp6ap1.2, atp6ap1l, atp6ap2, atp6v0a2, atp6v0a4, atp6v0c, atp6v0e1, atp6v0e2, atp6v1c1, atp6v1h, atp7a, atp7b, atp8a1,
atp8a2, atp8b1, atp8b3, atp8b4, atp9a, atp9b, atrn, atrnl1, avpr1a, avpr1b, avpr2, avpr2c, b3galnt2, b3galt1, b3galt1l, b3galt2, b3galt2l, b3galt2l.10, b3galt2l.11, b3galt2l.13, b3galt2l.8, b3galt2l.9, b3galt4, b3galt5, b3galt5.2,
b3galt5.3, b3galt5.4, b3galt5.5, b3galt5.6, b3galt5l, b3galt6, b3galt9, b3gat1, b3gat1l, b3gat2, b3gat3, b3glct, b3gnt2, b3gnt3, b3gnt3.2, b3gnt4, b3gnt5, b3gnt7, b3gnt9, bace1, bace2, baiap2, bambi, bcam, bcap29,
bcap31, bcl2l1, bdkrb2, begain, best1, best2, best3, best4, bet1.2, blcap, blk, bmpr1a, bmpr1b, bmpr2, bnip3, bnip3l, boc, bok, bpnt2, brs3, btn1a1l, btn2a1, btn2a2, btn3a2, btnl10.2 (prov),
btnl8, c1galt1, c1galt1c1, c2h11orf87, c3ar1, c4bpa, c5ar1, cacfd1, cachd1, cacna1a, cacna1b, cacna1c, cacna1e, cacna1f, cacna1g, cacna1h, cacna1i, cacna1s, cacna2d1, cacna2d2, cacna2d3, cacna2d4, cacng1, cacng2, cacng3,
cacng4, cacng5, cacng6, cacng7, cacng8, cadm1, cadm2, cadm3, cadm4, calcr, calcrl, calhm1, calhm2, calhm3, calhm4, calhm5, calhm6, casr, cat1, cat2, ccdc167, cckar, cckbr, ccr10, ccr2,
ccr3, ccr6, ccr7, ccr8, ccr9, cd151, cd164, cd164l2, cd2, cd2.2, cd2.3, cd2.4, cd200, cd200.2, cd200.3, cd200.4, cd200.5, cd200.6, cd200r1, cd200r1.2, cd200r1.3, cd247, cd248, cd276, cd28,
cd300lf, cd302, cd34, cd36, cd36l, cd37, cd38, cd3g, cd40, cd40lg, cd44, cd5, cd53, cd58, cd59, cd6, cd63, cd63l, cd68, cd7, cd74, cd81, cd82, cd84, cd8b,
cd9, cd93, cd99, cdh1, cdh10, cdh11, cdh12, cdh13, cdh15, cdh16, cdh17, cdh18, cdh19, cdh2, cdh20, cdh22, cdh23, cdh24, cdh26, cdh3, cdh4, cdh5, cdh6, cdh7, cdh8,
cdh9, cdhr1, cdhr2, cdhr3, cdhr4, cdhr5, cdipt, cdon, cds1, cds2, celsr1, celsr2, celsr3, cept1, cers1, cers2, cers3, cers4, cers5, cers6, cfi, cfl2, cftr, ch25h, chic1,
chic2, chn2, chodl, chpt1, chrm1, chrm2, chrm3, chrm4, chrm5, chrna1, chrna1.2, chrna10, chrna2, chrna3l, chrna4, chrna5, chrna6, chrna7, chrna9, chrnb1, chrnb2, chrnb3, chrnb4, chrnd, chrne,
chrng, chst10, chst11, chst12, chst13, chst14, chst8, chst9l, chst9l.4, cirop, clcc1, clcn1, clcn2, clcn3, clcn4, clcn5, clcn6, clcn7, clcnka, clcnkb, cldn1, cldn10, cldn10l, cldn11, cldn12,
cldn14, cldn15, cldn15.2, cldn16, cldn17, cldn17.3, cldn18, cldn19, cldn2, cldn22, cldn23, cldn24, cldn3, cldn34, cldn4, cldn5, cldn6, cldn6.2, cldn7, cldn8, cldn8.2, cldn8.3, cldn8.4, cldnd1, clec14a,
clec9a, clic1, clic4, clic5, clmn, clmp, cln3, cln8, clrn1, clrn2, clrn3, clstn1, clstn2, clstn3, clta, cltb, cltc, cltcl1, cmklr1, cmklr2, cmtm6, cmtm7, cnga1, cnga2, cnga3,
cnga4, cngb1, cngb3, cnih1, cnih2, cnih3, cnih4, cnksr2, cnksr3, cnksr4, cnnm1, cnnm2, cnnm3, cnnm4, cnp, cnr1, cnr2, cntfr, cntnap1, cntnap2, cntnap4, cntnap5, cog2, cog3, colec12,
coq2, corin, cox10, cox15, cox18, cpe, cplx3, cpn1, creld1, crhr1, crhr1.2, crls1, crtam, csf1, csf1r, csf2rb, csmd1, csmd2, csmd3, ctdnep1, ctla4, ctnnb1, ctxn1, ctxn2, ctxn3,
ctxnd1, cubn, cxcl16, cxcr2, cxcr3, cxcr3.2, cxcr4, cxcr5, cxcr6, cyb561d1, cyb561d2, cyb5b, cyb5r2, cyb5r3, cybb, cyp17a1, cyp19a1, cyp1c1, cyp27c1, cyp2c8l, cyp2d6, cyp2j2, cyp2j6, cyp2u1, cyria,
cyrib, cysltr1, cystm1, cyyr1, dad1, dag1, dapp1, dcbld1, dcbld2, dcc, dchs1, dchs2, dcst2, dcstamp, dctn2, ddost, ddr1, ddr2, ddr2l, degs1, degs2, degs3, dennd5a, dennd5b, dhcr7,
dhodh, dhrs3, diras1, diras2, diras3, disp3.2, dlg1, dlk1, dlk2, dll1, dll3, dll4, dmac2, dmbt1, dmbt1l, dnaja1, dnaja2, dnaja4, dnajc25, dnajc5b, dnajc5g, dnm1, dnm2, dnm3, dnz1,
doc2a, doc2b, dock1, dock2, dock5, dpep1, dpep2, dpy19l1, dpy19l3, dpy19l4, drd1, drd1c, drd2, drd4, drd5, dsc3, dscaml1, dse, dsel, dsg1, dsg2, dysf, dysfl, ebag9, ebi3,
ebp, ebpl, eda, eda2r, edar, edem1, edem2, edem3, ednra, ednrb, ednrb2, efna1, efna2, efna3, efna4, efna5, efnb1, efnb2, efnb3, egfl6, egfr, ei24, elfn1, elfn2, elmo1,
elmo2, elovl1, elovl2, elovl3, elovl4, elovl5, elovl6, elovl7, emc3, emp1, emp2, emp3, entpd1, entpd2, entpd3, entrep1, entrep2, entrep3, epb41l4a, epcam, epgn, epha10, epha2, epha3, epha4,
epha5, epha6, epha7, epha8, ephb1, ephb3, ephb4, ephb6, epor, eps15l1, erbb2, erbb3, erbb4, erg28, esam, eva1a, eva1b, eva1c, evi2a, exoc3, ext1, ext2, extl2, extl3, f2r,
f2rl1, f2rl2, f2rl3, f3, fa2h, fam151a, fam162a, fam162b, fam163b, fam171a1, fam171a2, fam174a, fam174b, fam174c, fam187a, fam234a, fam234b, fam241a, fam241b, fam8a1, fas, faslg, fat1, fat2, fat3,
fat4, faxdc2, fbxl20, fdft1, fer1l6, ffar2, ffar2l, ffar3, ffar4, fgfr1, fgfr2, fgfr3, fgfr4, fgfrl1, fibcd1, fkbp11, fktn, flot1, flot2, flt3, flt3lg, flt4, fndc3b, fndc4, fpr3,
fras1, frem1, frem1l, frem2, frem3, frmd3, frs2, frs3, fshr, fut1, fut2, fut3, fut4, fut5, fut6, fut6.2, fut7, fut8, fut9, fxyd1, fxyd2, fxyd3, fxyd6, fxyd7, fzd1,
fzd10, fzd2, fzd3, fzd4, fzd5, fzd6, fzd7, fzd8, fzd9, gabbr1, gabbr2, gabra1, gabra2, gabra3, gabra5, gabra6, gabrb1, gabrb2, gabrb3, gabrd, gabrg2, gabrg3, gabrp, gabrr1, gabrr3,
gabrr4, gal3st1, gal3st2, gal3st3, gal3st4, gal3st4.2, gal3st4.3, gal3st4.4, gal3st4.5, gal3st4.6, galr1, galr2, galr3, gapvd1, gas6, gba2, gbf1, gcgr, gcnt1, gcnt2.2, gcnt3, gcnt4, gcnt7, gdi2, gdpd1,
gdpd2, gdpd3, ggt1, ggt7, ghitm, ghr, ghsr, gipr, glce, glg1, glp1r, glp2r, glra1, glra2, glra3, glrb, glt8d1, glt8d2, gna13, gnai1, gnai3, gnao1, gnat2, gnaz, gnrhr,
gnrhr2, gnrhr2/nmi, golga5, golm1, golm2, gosr1, gosr2, gp1bb, gp25l, gpa33, gpaa1, gpat4, gpbar1, gper1, gpm6a, gpm6b, gpnmb, gpr101, gpr119, gpr12, gpr12l, gpr132, gpr135, gpr139, gpr141,
gpr142, gpr143, gpr143l, gpr146, gpr149, gpr150, gpr151, gpr151b, gpr153, gpr155, gpr156, gpr157, gpr158, gpr160, gpr161, gpr162, gpr17, gpr171, gpr173, gpr174, gpr176, gpr179, gpr18, gpr180, gpr183,
gpr183.2, gpr19, gpr20, GPR205A, gpr21, gpr22, gpr22l, gpr25, gpr26, gpr27, gpr34, gpr35, gpr37, gpr37l1, gpr4, gpr45, gpr4l, gpr50, gpr52, gpr6, gpr61, gpr63, gpr65, gpr68, gpr75,
gpr78, gpr82, gpr83, gpr83.2, gpr84, gpr85, gpr87, gpr88, gpr89b, gprc5a, gprc5b, gprc5cl1, gprc5cl2, gprc6a, gpsm1, gpx8, gramd1a, gramd1b, gramd1c, greb1, greb1l, grhl2, gria1, gria2, gria3,
gria4, grid1, grid2, grik1, grik2, grik3, grik4, grik5, grik5l, grin1, grin2a, grin2b, grin2c, grin2d, grin3a, grin3b, grina, grk7, grm1, grm2, grm3, grm4, grm5, grm7, grm8,
grm8l, grpr, gucy2g, gxylt1, gxylt2, hacd1, hacd2, hacd4, has1, has1l, has3, havcr1, hck, hcn1, hcn2, hcn4, hcrtr2, hephl1, herpud1, herpud2, hhipl1, hhipl1l, hip1, hm13, hpca,
hpn, hpse, hpse2, hras, hrh1, hrh2, hrh3, hrh4.b2, hrh4.d1, hrh4.e1, hrh4.f1, hrh4.f2, hrh4.f5, hrh4.f6, hrh4.f7, hrh4.g1, hrh4.g2, hrh4.g3, hs2st1, hs6st1, hs6st2, hs6st3, htr1a, htr1b, htr1d,
htr1e, htr1f, htr2a, htr2b, htr2c, htr3a, htr3a.2, htr3ala, htr3alb, htr3b, htr4, htr5a, htr6, htr7, htr7l, hvcn1, ibtk, icmt, ier3ip1, ifitm1, ifitm10, ifitm3, ifitm5, ifnar1, igf1r,
il10rb, il11ra, il12rb1, il12rb2, il13ra1, il13ra2, il17rc, il17rd, il17re, il18r1, il18rap, il1r1, il1r2, il1rap, il1rapl2, il21r, il22ra1, il27ra, il2rg, il4r, il5ra, il6r, il6st, il7r, immp1l,
immp2l, inpp5d, inppl1a, inppl1b, insr, insrr, irag1, irag2, irgq, itfg1, itga1, itga10, itga11, itga2, itga2b, itga2b.2, itga3, itga4, itga5, itga6, itga7, itga8, itga9, itgad, itgae,
itgal, itgav, itgax, itgb4, itgbl1, itm2a, itm2b, itpr1, itpr2, itpr3, itpripl2, izumo1, izumo1.2, jag1, jag2, jak1, jak2, jak3, jkamp, jmjd7-pla2g4b, jph2, jph3, jph4, jtb, jup,
kcnab1, kcnab2, kcnab3, kcnb1, kcnc1, kcnc2, kcnc4, kcnd1, kcnd2, kcnd3, kcne1, kcne2, kcne3, kcne4, kcnh1, kcnh2, kcnh3, kcnh4, kcnh5, kcnh6, kcnh7, kcnh8, kcnj1, kcnj10, kcnj11,
kcnj12, kcnj13, kcnj14, kcnj15, kcnj16, kcnj2, kcnj20, kcnj22, kcnj3, kcnj4, kcnj5, kcnj6, kcnj8, kcnj9, kcnk1, kcnk10, kcnk12, kcnk13, kcnk15, kcnk16, kcnk18, kcnk2, kcnk3, kcnk4, kcnk5,
kcnk6, kcnk7, kcnk9, kcnma1, kcnmb1, kcnmb2, kcnmb3, kcnmb4, kcnn1, kcnn2, kcnn3, kcnn4, kcnq1, kcnq2, kcnq3, kcnq4, kcnq5, kcnt1, kcnt2, kcnt2l, kdelr2, kdelr3, kdr, kdrl, khdrbs1,
KIAA2013, kiss1r, kissr1b, kissr2, kit, kitlg, kras, krasl, kremen1, kremen2, krtcap2, krtcap3, ksr2, lamp1, lamp2, lamp3, lamp5, laptm4a, laptm4b, laptm5, layn, lbr, ldlrad1, ldlrad3, lepr,
leprotl1, lfng, lgr4, lgr5, lhcgr, lhfpl3, lhfpl4, lhfpl5, lifr, lim2, lman1, lman2, lman2l, lmbr1, lmln, lmtk2, lmtk3, LOC100037854, LOC100127860, LOC100485069, LOC100485074, LOC100485112, LOC100485135, LOC100485160, LOC100485192,
LOC100485233, LOC100485245, LOC100485319, LOC100485322, LOC100485327, LOC100485343, LOC100485358, LOC100485385, LOC100485409, LOC100485431, LOC100485533, LOC100485657, LOC100485683, LOC100485723, LOC100485858, LOC100485879, LOC100485882, LOC100485897, LOC100485927, LOC100485969, LOC100485985, LOC100486030, LOC100486048, LOC100486128, LOC100486148,
LOC100486156, LOC100486174, LOC100486187, LOC100486273, LOC100486283, LOC100486303, LOC100486323, LOC100486419, LOC100486441, LOC100486462, LOC100486484, LOC100486501, LOC100486607, LOC100486632, LOC100486691, LOC100486763, LOC100486896, LOC100486915, LOC100487159, LOC100487239, LOC100487261, LOC100487264, LOC100487329, LOC100487361, LOC100487362,
LOC100487510, LOC100487782, LOC100487812, LOC100487834, LOC100487852, LOC100487899, LOC100487926, LOC100487949, LOC100487968, LOC100487973, LOC100488012, LOC100488176, LOC100488194, LOC100488200, LOC100488258, LOC100488315, LOC100488353, LOC100488380, LOC100488475, LOC100488505, LOC100488536, LOC100488580, LOC100488631, LOC100488660, LOC100488729,
LOC100488739, LOC100488863, LOC100488866, LOC100488881, LOC100488911, LOC100488958, LOC100488963, LOC100489075, LOC100489120, LOC100489149, LOC100489151, LOC100489175, LOC100489252, LOC100489380, LOC100489406, LOC100489421, LOC100489479, LOC100489510, LOC100489578, LOC100489755, LOC100489852, LOC100489858, LOC100489930, LOC100489992, LOC100490018,
LOC100490023, LOC100490096, LOC100490141, LOC100490165, LOC100490200, LOC100490214, LOC100490216, LOC100490217, LOC100490312, LOC100490322, LOC100490372, LOC100490381, LOC100490440, LOC100490485, LOC100490494, LOC100490505, LOC100490558, LOC100490589, LOC100490654, LOC100490667, LOC100490677, LOC100490735, LOC100490822, LOC100490840, LOC100490841,
LOC100490855, LOC100490900, LOC100490903, LOC100490946, LOC100490995, LOC100491005, LOC100491053, LOC100491119, LOC100491170, LOC100491180, LOC100491223, LOC100491288, LOC100491310, LOC100491331, LOC100491339, LOC100491345, LOC100491388, LOC100491410, LOC100491436, LOC100491497, LOC100491504, LOC100491539, LOC100491571, LOC100491664, LOC100491698,
LOC100491715, LOC100491716, LOC100491742, LOC100491749, LOC100491797, LOC100491800, LOC100491830, LOC100491833, LOC100491854, LOC100491885, LOC100491908, LOC100491961, LOC100491973, LOC100492004, LOC100492031, LOC100492058, LOC100492137, LOC100492191, LOC100492199, LOC100492237, LOC100492282, LOC100492345, LOC100492347, LOC100492409, LOC100492511,
LOC100492627, LOC100492682, LOC100492689, LOC100492690, LOC100492744, LOC100492853, LOC100492860, LOC100492862, LOC100492877, LOC100492907, LOC100492908, LOC100492943, LOC100492957, LOC100492970, LOC100492971, LOC100492996, LOC100493016, LOC100493023, LOC100493091, LOC100493106, LOC100493136, LOC100493185, LOC100493230, LOC100493274, LOC100493298,
LOC100493356, LOC100493378, LOC100493382, LOC100493445, LOC100493446, LOC100493517, LOC100493554, LOC100493583, LOC100493596, LOC100493597, LOC100493683, LOC100493717, LOC100493904, LOC100493940, LOC100493960, LOC100494017, LOC100494106, LOC100494197, LOC100494298, LOC100494332, LOC100494334, LOC100494352, LOC100494461, LOC100494476, LOC100494498,
LOC100494508, LOC100494525, LOC100494622, LOC100494629, LOC100494743, LOC100494776, LOC100494787, LOC100494817, LOC100494829, LOC100494846, LOC100494903, LOC100494929, LOC100494946, LOC100494953, LOC100495031, LOC100495085, LOC100495094, LOC100495215, LOC100495230, LOC100495325, LOC100495359, LOC100495391, LOC100495404, LOC100495442, LOC100495518,
LOC100495545, LOC100495552, LOC100495591, LOC100495677, LOC100495695, LOC100495751, LOC100495877, LOC100495879, LOC100495907, LOC100496115, LOC100496169, LOC100496182, LOC100496215, LOC100496226, LOC100496229, LOC100496331, LOC100496339, LOC100496398, LOC100496487, LOC100496494, LOC100496586, LOC100496596, LOC100496628, LOC100496629, LOC100496635,
LOC100496648, LOC100496654, LOC100496693, LOC100496754, LOC100496766, LOC100496797, LOC100496798, LOC100496805, LOC100496848, LOC100496876, LOC100496914, LOC100496966, LOC100497006, LOC100497037, LOC100497039, LOC100497060, LOC100497126, LOC100497159, LOC100497166, LOC100497193, LOC100497195, LOC100497262, LOC100497309, LOC100497425, LOC100497434,
LOC100497454, LOC100497489, LOC100497569, LOC100497585, LOC100497612, LOC100497626, LOC100497643, LOC100497654, LOC100497670, LOC100497714, LOC100497717, LOC100497748, LOC100497753, LOC100497768, LOC100497780, LOC100497794, LOC100497863, LOC100497899, LOC100497949, LOC100498016, LOC100498032, LOC100498095, LOC100498105, LOC100498107, LOC100498108,
LOC100498222, LOC100498262, LOC100498296, LOC100498398, LOC100498417, LOC100498444, LOC100498452, LOC100498477, LOC100498575, LOC100498582, LOC100498635, LOC101730220, LOC101730355, LOC101730405, LOC101730463, LOC101730472, LOC101730483, LOC101730532, LOC101730557, LOC101730588, LOC101730599, LOC101730610, LOC101730641, LOC101730692, LOC101730866,
LOC101730871, LOC101731004, LOC101731041, LOC101731100, LOC101731116, LOC101731401, LOC101731430, LOC101731445, LOC101731449, LOC101731450, LOC101731452, LOC101731462, LOC101731470, LOC101731511, LOC101731523, LOC101731565, LOC101731580, LOC101731623, LOC101731639, LOC101731682, LOC101731695, LOC101731730, LOC101731846, LOC101731889, LOC101731906,
LOC101731928, LOC101731982, LOC101731998, LOC101732030, LOC101732050, LOC101732060, LOC101732071, LOC101732106, LOC101732109, LOC101732168, LOC101732176, LOC101732217, LOC101732289, LOC101732303, LOC101732341, LOC101732346, LOC101732366, LOC101732403, LOC101732413, LOC101732476, LOC101732542, LOC101732649, LOC101732673, LOC101732679, LOC101732684,
LOC101732687, LOC101732711, LOC101732718, LOC101732719, LOC101732875, LOC101732881, LOC101732936, LOC101732942, LOC101732946, LOC101732960, LOC101732966, LOC101733014, LOC101733058, LOC101733090, LOC101733140, LOC101733157, LOC101733202, LOC101733212, LOC101733314, LOC101733331, LOC101733404, LOC101733418, LOC101733452, LOC101733470, LOC101733498,
LOC101733514, LOC101733515, LOC101733546, LOC101733573, LOC101733623, LOC101733632, LOC101733637, LOC101733647, LOC101733686, LOC101733694, LOC101733703, LOC101733742, LOC101733755, LOC101733812, LOC101733830, LOC101733882, LOC101733889, LOC101733957, LOC101733960, LOC101733973, LOC101734033, LOC101734097, LOC101734131, LOC101734133, LOC101734172,
LOC101734375, LOC101734388, LOC101734529, LOC101734538, LOC101734597, LOC101734599, LOC101734657, LOC101734669, LOC101734705, LOC101734769, LOC101734841, LOC101734865, LOC101734942, LOC101735096, LOC101735102, LOC101735142, LOC101735178, LOC101735259, LOC105945137, LOC105945164, LOC105945166, LOC105945181, LOC105945219, LOC105945257, LOC105945307,
LOC105945311, LOC105945323, LOC105945343, LOC105945350, LOC105945363, LOC105945483, LOC105945521, LOC105945551, LOC105945576, LOC105945582, LOC105945589, LOC105945591, LOC105945665, LOC105945888, LOC105945898, LOC105946285, LOC105946290, LOC105946363, LOC105946381, LOC105946390, LOC105946392, LOC105946398, LOC105946401, LOC105946403, LOC105946409,
LOC105946411, LOC105946413, LOC105946414, LOC105946420, LOC105946479, LOC105946480, LOC105946857, LOC105946883, LOC105946884, LOC105946888, LOC105946889, LOC105946895, LOC105946942, LOC105946953, LOC105946955, LOC105946956, LOC105946957, LOC105946962, LOC105946963, LOC105946966, LOC105946967, LOC105947015, LOC105947301, LOC105947356, LOC105947862,
LOC105947864, LOC105947865, LOC105947920, LOC105948101, LOC105948102, LOC105948110, LOC105948111, LOC105948115, LOC105948117, LOC105948119, LOC105948120, LOC105948123, LOC105948226, LOC105948297, LOC105948365, LOC108644473, LOC108644483, LOC108644500, LOC108644514, LOC108644698, LOC108644699, LOC108644702, LOC108644721, LOC108644783, LOC108644785,
LOC108644815, LOC108644839, LOC108644855, LOC108644870, LOC108645134, LOC108645237, LOC108645351, LOC108645427, LOC108645658, LOC108645659, LOC108645662, LOC108645667, LOC108645668, LOC108645718, LOC108645719, LOC108646195, LOC108646199, LOC108646236, LOC108646238, LOC108646246, LOC108646251, LOC108646252, LOC108646253, LOC108646254, LOC108646256,
LOC108646258, LOC108646259, LOC108647602, LOC108647649, LOC108647711, LOC108648058, LOC108648060, LOC108648066, LOC108648068, LOC108648069, LOC108648080, LOC108648104, LOC108648105, LOC108648106, LOC108648107, LOC108648108, LOC108648117, LOC108648152, LOC108648264, LOC108648292, LOC108648295, LOC108648296, LOC108648796, LOC116406439, LOC116406441,
LOC116406445, LOC116406449, LOC116406460, LOC116406461, LOC116406483, LOC116406486, LOC116406490, LOC116406491, LOC116406501, LOC116406578, LOC116406579, LOC116406589, LOC116406594, LOC116406628, LOC116406665, LOC116406710, LOC116406711, LOC116406716, LOC116406719, LOC116406749, LOC116406760, LOC116406763, LOC116406798, LOC116406799, LOC116406801,
LOC116406814, LOC116406817, LOC116406818, LOC116406819, LOC116406821, LOC116406822, LOC116406823, LOC116406824, LOC116406825, LOC116406826, LOC116406827, LOC116406828, LOC116406829, LOC116406848, LOC116406849, LOC116406850, LOC116406851, LOC116406856, LOC116407052, LOC116407071, LOC116407073, LOC116407694, LOC116407794, LOC116407799, LOC116407800,
LOC116407803, LOC116407804, LOC116407813, LOC116407817, LOC116407840, LOC116407925, LOC116407926, LOC116407929, LOC116407958, LOC116407959, LOC116407969, LOC116407993, LOC116407998, LOC116408026, LOC116408072, LOC116408198, LOC116408199, LOC116408200, LOC116408201, LOC116408211, LOC116408212, LOC116408244, LOC116408260, LOC116408261, LOC116408329,
LOC116408331, LOC116408333, LOC116408345, LOC116408367, LOC116408368, LOC116408369, LOC116408370, LOC116408371, LOC116408372, LOC116408373, LOC116408374, LOC116408377, LOC116408378, LOC116408379, LOC116408380, LOC116408381, LOC116408382, LOC116408383, LOC116408384, LOC116408385, LOC116408386, LOC116408387, LOC116408388, LOC116408397, LOC116408398,
LOC116408399, LOC116408400, LOC116408401, LOC116408402, LOC116408581, LOC116408596, LOC116408597, LOC116408620, LOC116408621, LOC116408622, LOC116408623, LOC116408624, LOC116408625, LOC116408626, LOC116408628, LOC116408629, LOC116408748, LOC116408757, LOC116408758, LOC116408799, LOC116408821, LOC116408890, LOC116408930, LOC116408932, LOC116408933,
LOC116408942, LOC116409453, LOC116409478, LOC116409499, LOC116409526, LOC116409527, LOC116409529, LOC116409530, LOC116409533, LOC116409562, LOC116409573, LOC116409574, LOC116409575, LOC116409576, LOC116409577, LOC116409579, LOC116409580, LOC116409581, LOC116409582, LOC116409583, LOC116409594, LOC116409595, LOC116409596, LOC116409604, LOC116409605,
LOC116409607, LOC116409608, LOC116409613, LOC116409615, LOC116409616, LOC116409620, LOC116409621, LOC116409622, LOC116409629, LOC116409630, LOC116409655, LOC116409673, LOC116409676, LOC116409708, LOC116409745, LOC116409817, LOC116409842, LOC116409843, LOC116409851, LOC116409854, LOC116410220, LOC116410282, LOC116410311, LOC116410319, LOC116410323,
LOC116410345, LOC116410429, LOC116410450, LOC116410485, LOC116410486, LOC116410510, LOC116410798, LOC116410809, LOC116410825, LOC116410866, LOC116410917, LOC116410948, LOC116410967, LOC116411002, LOC116411008, LOC116411009, LOC116411010, LOC116411011, LOC116411012, LOC116411013, LOC116411014, LOC116411015, LOC116411016, LOC116411017, LOC116411018,
LOC116411019, LOC116411020, LOC116411021, LOC116411023, LOC116411026, LOC116411028, LOC116411029, LOC116411030, LOC116411031, LOC116411032, LOC116411033, LOC116411034, LOC116411035, LOC116411038, LOC116411039, LOC116411040, LOC116411041, LOC116411042, LOC116411052, LOC116411054, LOC116411083, LOC116411089, LOC116411092, LOC116411093, LOC116411522

GO term: membrane
A lipid bilayer along with all the proteins and protein complexes embedded in it and attached to it.
Identifier: GO:0016020
Parent terms: is a cellular anatomical structure
Child terms with annotated genes: plasma membrane (4739); clathrin-coated pit (41); outer membrane (118); extrinsic component of membrane (93); organelle membrane (2259); phagophore assembly site membrane (18); nuclear outer membrane-endoplasmic reticulum membrane network (754); coated membrane (63); side of membrane (261); plasma membrane region (603); membrane protein complex (769); membrane microdomain (67)
